Organism: Homo sapiens
Source: Harmonizome dataset DrugBank Drug Targets
Set type: drug
Association: protein-drug associations by manual literature curation
Measurement: association by literature curation

Genes (24):
ATP2C1, ATP5F1D, CYP2A6, CYP2B6, CYP2E1, GABRA1, GABRA2, GABRA3, GABRA4, GABRA5, GABRA6, GABRB1, GABRB2, GABRB3, GABRD, GABRE, GABRG1, GABRG2, GABRG3, GABRP, GABRQ, GLRA1, GRIA1, KCNA1

Set: Methoxyflurane
Link: http://www.drugbank.ca/drugs/DB01028
